Organism: Homo sapiens
Source: ChEA3 tissue library, hematopoietic
Content: genes co-expressed with the factor in samples of this tissue

Co-expressed genes (300):
SALL1, DIO3, NKX1-2, IGF2BP1, OR7E101P, LIN28A, EVX1, SLCO2A1, SOX17, PODXL, BAMBI, SP6, SPRY4, PRTG, KRT8, MYL7, CLDN6, HAND1, SP5, KRT16P1, KRT16P2, RPRM, NES, IRS4, FBN2,
FTH1P2, SHISA6, COL26A1, KRT16P3, SFRP2, NTS, OR5H5P, APLNR, ARHGAP40, SYTL5, KRT18, FLRT3, ZIC3, RHOBTB3, MATN3, ITLN2, TUBB2B, TENM3, COL11A1, BMP4, LRRN1, GJA1, LHX1, ACTC1, PEG10,
VANGL2, MAGEB17, RP11-359E7.3, AFDN, RP11-746P2.3, CST1, FREM2, FTH1P15, COL4A6, TEAD2, CCKBR, GPRC5B, HAPLN1, SHISA3, TBXT, CST2, PITX2, TEAD1, NLGN4X, GATA4, LYPD6, ERICH2, CDX2, KB-1269D1.8, CFC1B,
ANO4, ISM1, RCOR2, GATA6, PRR9, CRIPTO, ALPK3, PCDHA12, GPR37, CNTNAP2, MSX2, SLC7A8, TRABD2B, CACNA2D2, CALCR, IGF2BP3, MAP1B, ATP12A, DAB2IP, FSCN1, SCD, SLC39A2, PCDHA11, CGNL1, OR8G3,
CST4, ANKRD1, ADAMTS19, CDH2, NCKAP1, CFC1, EFS, OLFM2, ROR2, GAL, HEPH, ABCB10P4, CAMSAP3, MYO3A, ART5, SMAD6, E2F6P1, PALM3, HAS2, LAMA1, COL18A1, POLR2CP1, FBN3, FRAS1, HJV,
IGSF3, RSPO2, BMP2, MMP15, SIPA1L2, LGR5, GRP, LAPTM4B, CACNG7, MEX3A, CPED1, LEFTY1, VSTM2B, FLT1, DOK4, P3H2, OR51B4, ZIC2, TBX3, RP11-111E14.2, RP11-215A19.2, SERPINH1, GLI3, WLS, RAB15,
FERMT2, CER1, AC012512.1, GS1-600G8.4, FBLN2, L1CAM, LEFTY2, GRID2, ASNS, KLHL4, OR2AT4, PMP22, COL5A2, RP11-30H9.1, DAG1, ALDH1A2, DLG5, HCN4, LGR4, CRABP2, RP11-40A7.2, GSTA2, MAGEC1, FADS1, SC5D,
RP13-16H11.9, TPX2, EMX1, KIF1A, NRK, PSAT1, FZD7, B4GALNT4, MYH10, GAGE13, FAM184A, GJA5, RPL23AP47, IGFBPL1, PRSS35, KRT8P36, MAGEA6, MAGEA2, ITGAV, MTNR1A, TBX20, FLNC, MAGEA12, GPC4, RP11-536P16.5,
NUAK1, RFPL4B, PWWP3B, MAGEB1, KDR, GSC, HEY2, LINGO1, SEPTIN10, FBXL7, GAGE12F, GAGE12G, RP11-21I4.3, PFN2, RP11-295D4.7, PRIMA1, RP11-512M8.5, NRCAM, OR7E12P, MDK, NEFL, B4GALNT1, RHOXF2, NXPH2, MSANTD3-TMEFF1,
RP1-20N18.4, PRAME, RAD21L1, PROS1, MARK1, MACROH2A2, PCDHGC4, MCHR1, OR52A1, RP11-564D11.3, CD276, SOX9, KRT8P37, ETV4, DBN1, PCDHA2, ADAMTS9, KRT12, RBM24, RSPO3, FGF19, NAP1L1P1, COL4A1, RP11-415I12.2, PXDN,
BSN, BMP10, AC009014.3, HSPB8, ZNF697, SQLE, MAGEB2, OR51K1P, ST6GALNAC3, KIF5C, COLGALT2, SMARCA1, RBFOX2, CYP1D1P, ZNF423, PCDH10, PLCG1, SALL3, GAGE2A, CYP26A1, CBS, XPR1, SEPTIN8, IGHVII-44-2, SGCG,
SEMA6A, AC104131.1, ACE2, OR52D1, IL17RD, UCHL1, PTMS, NEFM, PCGF2, DEFB116, RPA2P1, MAGEA3, EPPIN-WFDC6, OR4K8P, DNAAF11P1, ADAMTS12, SLC16A1, AMOTL2, NCOR1P2, OR7E103P, SLC25A24P2, APP, NANOGP10, PASD1, ITGB1

Transcription factor: LIN28B (lin-28 RNA binding posttranscriptional regulator B)
